Organism: Homo sapiens
Source: Enrichr library COMPARTMENTS Curated 2025
Set type: proteins located in a subcellular compartment
Resource: https://compartments.jensenlab.org/Search

Genes (20):
ALG5, ARL6IP1, MACO1, NHLRC1, PLOD1, PLOD2, RPL27, RPS26, RPS28, RPS29, SEC61A1, SEC61A2, SEC61B, SEC61G, SEC63, SRP9, SRPRA, SRPRB, SSR4, ZC3H12A

Gene list: ROUGH ENDOPLASMIC RETICULUM MEMBRANE
